Organism: Homo sapiens
Source: Enrichr library BioPlanet 2019
Set type: genes taking part in a curated pathway
Resource: https://tripod.nih.gov/bioplanet/

Genes (36):
- CD247 (CD247 molecule)
- CD3D (CD3 delta subunit of T-cell receptor complex)
- CD3E (CD3 epsilon subunit of T-cell receptor complex)
- CD3G (CD3 gamma subunit of T-cell receptor complex)
- CD4 (CD4 molecule)
- ENAH (ENAH actin regulator)
- EVL (Enah/Vasp-like)
- FYB1 (FYN binding protein 1)
- GRAP2 (GRB2 related adaptor protein 2)
- HLA-DPA1 (major histocompatibility complex, class II, DP alpha 1)
- HLA-DPB1 (major histocompatibility complex, class II, DP beta 1)
- HLA-DQA1 (major histocompatibility complex, class II, DQ alpha 1)
- HLA-DQA2 (major histocompatibility complex, class II, DQ alpha 2)
- HLA-DQB1 (major histocompatibility complex, class II, DQ beta 1)
- HLA-DQB2 (major histocompatibility complex, class II, DQ beta 2)
- HLA-DRA (major histocompatibility complex, class II, DR alpha)
- HLA-DRB1 (major histocompatibility complex, class II, DR beta 1)
- HLA-DRB3 (major histocompatibility complex, class II, DR beta 3)
- HLA-DRB4 (major histocompatibility complex, class II, DR beta 4)
- HLA-DRB5 (major histocompatibility complex, class II, DR beta 5)
- ITK (IL2 inducible T cell kinase)
- LAT (linker for activation of T cells)
- LCK (LCK proto-oncogene, Src family tyrosine kinase)
- LCP2 (lymphocyte cytosolic protein 2)
- NCK1 (NCK adaptor protein 1)
- PAK1 (p21 (RAC1) activated kinase 1)
- PAK2 (p21 (RAC1) activated kinase 2)
- PLCG1 (phospholipase C gamma 1)
- TRAC (T cell receptor alpha constant)
- TRAV19 (T cell receptor alpha variable 19)
- TRAV8-4 (T cell receptor alpha variable 8-4)
- TRBC1 (T cell receptor beta constant 1)
- TRBV12-3 (T cell receptor beta variable 12-3)
- VASP (vasodilator stimulated phosphoprotein)
- WAS (WASP actin nucleation promoting factor)
- ZAP70 (zeta chain of T cell receptor associated protein kinase 70)

Gene list: Generation of second messenger molecules
